Organism: Bos taurus
Source: Gene Ontology annotations
Aspect: molecular function
Evidence codes: IEA electronic annotation

Genes annotated directly (1):
- SLC17A5 (solute carrier family 17 member 5): enables, IEA

GO term: D-glucuronate transmembrane transporter activity
Enables the transfer of D-glucuronate, the D-enantiomer of glucuronate, from one side of a membrane to the other.
Identifier: GO:0042880
Parent terms: is a glucuronate transmembrane transporter activity
